PMC6987220-41467 2020 14312 MOESM5 ESM.xlsx-P53 Spheres-5 Names TP53
Homo sapiens, Enrichr library Rummagene transcription factors

Study: PMC6987220
Set type: gene sets mined from supplementary tables of open-access papers
Resource: https://rummagene.com/

Genes (275):
ABCF1, ABT1, ADIPOR1, ADRM1, AHSA1, AKIRIN1, AKT1S1, AMD1, AMTN, ANXA1, ANXA11, ANXA2, ANXA2P2, ANXA3, AQP3, ARF4, ARPC1B, ARPC5L, ATAD3A, ATAD3B, ATAD3C, ATF4, ATP1B3, ATP2B1, ATP6V0B,
AUP1, BCL2L12, BRD2, BRIX1, BTG1, BYSL, BZW1, CACYBP, CAP1, CAPN2, CCDC86, CD164, CD47, CD55, CDC123, CDC37, CDC42EP1, CHORDC1, CIAPIN1, CIB1, CISD1, CNIH1, CNN3, COPS3, COPS5,
CPSF6, CTPS1, DCUN1D5, DDX21, DEF8, DIMT1, DKC1, DLK1, DNAJA1, DNAJB11, DNAJB6, DNAJC2, DPH2, DPP7, DR1, DRG1, EBNA1BP2, EEF1E1, EFHD2, EIF2S1, EIF3J, EIF5, EIF6, ELOA, ELP5,
EMC4, EMG1, EMP3, ETF1, ETV4, EZR, FABP3, FABP5, FABP5P3, FAM174C, FARSA, FASTKD4, FHL3, FKBP4, FXYD5, GADD45A, GAL, GALE, GHITM, GLRX2, GLRX3, GNL2, GPATCH4, GRPEL1, GRWD1,
GSN, GSPT1, GSR, GSTO1, GTPBP4, GZMM, HAX1, HEBP2, HERPUD1, HMGA2, HMOX2, HNRNPH3, HSPA9, HSPB8, HSPH1, IDH3B, IGFBP6, IMP4, INO80C, INPP1, ITM2B, JTB, KARS1, KPNA2, KRT10,
LAMA4, LDHA, LGALS1, LMNA, LRRC59, LSM10, LYAR, MAP1LC3B, MAP1LC3B2, MAPK1IP1L, MAPKAP1, MCL1, MCUR1, MED8, MRPL15, MRPL21, MRPL22, MRPL27, MRPL3, MRPL4, MRPL40, MRPL42, MRPL45, MRPL47, MRPL54,
MRPL9, MRPS12, MRPS2, MRPS23, MRPS35, MRTO4, MTX1, MYL12A, MYL12B, NAA20, NAA50, NDFIP2, NDUFA12, NDUFA9, NDUFAF4, NEFH, NGEF, NIPA2, NOC2L, NOL7, NOLC1, NOP16, NOSIP, NRGN, NT5C3B,
ODC1, PABPC4, PCMT1, PDCD2, PERP, PHLDA2, PIERCE1, PKIB, PLK2, PMAIP1, PNMT, PNO1, POLDIP2, POP7, PPP1R14A, PPP2CA, PSMA5, PSMC1, PSMC4, PSMD12, PSMD3, PSMD6, PTP4A3, PUF60, RAB5C,
RAB7A, RABGGTB, RAD23B, RAP1B, RAP1BL, RARS1, RBM25, REEP5, RER1, REXO2, RNF126, RPF1, RRP1, RRP9, RUVBL1, RUVBL2, S100A10, S100A3, SBDS, SCO2, SDHB, SELENOT, SERPINB6, SFPQ, SGTA,
SLC25A33, SLC38A5, SNCG, SNX5, SRP72, SRSF1, SSNA1, STIP1, SURF2, SZRD1, TAF9, TAGLN2, TARS1, TEAD4, TFB2M, TGFB1, TIAL1, TIMM17A, TIMM22, TIMM50, TIMP1, TLNRD1, TMCO1, TMEM11, TMEM123,
TMEM167A, TNFRSF12A, TNNT1, TOMM40, TOP1, TRAP1, TRAPPC3, TRIAP1, TUBA1C, TUBB4B, TYW3, UBE2J1, UBE2J2, UTP11, VAPA, VASP, VAT1, WARS1, WDR1, WDR74, WDR77, YARS1, YDJC, YIF1B, ZNF593
